# POU2F2 (POU class 2 homeobox 2)

Organism: Homo sapiens
Source: ChEA3 tissue library, colon
Content: genes co-expressed with the factor in samples of this tissue

Co-expressed genes (300):
WIPF1, CD180, IL16, RASSF5, DOK3, CD53, SP140, JAK3, CD37, RAC2, SLA, BTK, ARHGAP25, PARVG, LAPTM5, HCLS1, SLAMF6, WAS, INPP5D, LIMD2, MYO1G, PTPN6, SNX20, IKZF1, ARHGDIB,
SMAP2, TMC8, SPOCK2, P2RY8, THEMIS2, ARHGAP9, LPXN, LSP1, ARHGAP30, SASH3, CD28, CD79B, FERMT3, FCRL3, CPNE5, EVI2B, FYB1, PTPRC, PRKCB, STAP1, FCMR, GMFG, ITGAL, EVL, CYTH4,
APBB1IP, IL21R, SEPTIN1, BIN2, NLRP1, ADCY7, LAT2, RCSD1, CD48, CD2, LCP1, IRAG2, CD22, TRAF3IP3, SEMA4D, ADGRG5, GPSM3, ACAP1, MOB3A, ITGB2, SLAMF1, VAV1, IL2RB, TIGIT, SP110,
GAPT, NCF4, DOCK2, CD6, HVCN1, HLA-DOB, ALOX5, SELPLG, FAM78A, MS4A1, CD19, AKNA, SEPTIN6, KCNAB2, SPI1, RGS19, PPP1R18, CD5, CXCR5, FCRL1, MSL3, LILRB1, PIK3CD, GMIP, ADORA2A,
PSTPIP1, PAX5, FMNL1, EVI2A, CD3D, CORO1A, PCED1B, SUSD3, LYL1, PTPRCAP, ITGB7, DAPP1, RASAL3, FCRLA, DOCK8, LY86, MAP4K1, TIPE2, PIK3R5, PLCB2, CSF2RB, RGS14, LST1, FGD3, DEF6,
LINGO3, GIMAP4, DOK2, SH2B2, NCF1C, P2RX5, C16orf54, IPCEF1, SEMA4A, BANK1, LTB, NRROS, RASSF2, LRRC25, GRAP2, HCK, CD40LG, STAT5A, CLEC2D, IL17RA, LCK, RHOH, RIPOR2, FCER2, TRBC2,
RASGRP2, ARHGAP45, CD72, TBC1D10C, SIPA1, TRBV6-6, CLEC17A, CYBB, NLRC3, CSTA, ALOX5AP, CARD8, CFP, UCP2, CCR7, FGR, IGHD, RUNX3, CARD11, ARRB2, TNFRSF13C, ARHGEF6, CD247, SH2D3C, ICAM3,
ARHGEF1, VAMP1, PTAFR, NCF1, HSH2D, ST8SIA4, NCF1B, PTPN7, CYBC1, CCR2, TRAV12-2, IL10RA, FES, GIMAP7, TRBV19, FGD2, CERKL, CLEC4A, RNF166, BTLA, CD7, NAGK, CCM2, PILRA, ABCD2,
TRAT1, SELL, LYN, CD27, TESPA1, CD300A, R3HDM4, IFI16, TRBV18, ITGAX, STX11, CLEC2B, TRBC1, CDC42SE1, HRH2, CBFA2T3, NCF2, P2RY13, RIN3, ADAM8, UNC13D, TRAC, PHF21A, DPEP2, TREML2,
SIRPB2, LAT, AIM2, NFAM1, MRTFA, S1PR4, CD4, SIGLEC5, CCR1, RHOG, CELF2, TRAV21, PREX1, TRBV6-1, CD3E, GIMAP2, ISG20, PIK3AP1, CD52, CORO7, CR1, ETS1, NCKAP1L, CARMIL2, TRAV8-1,
C19orf38, BASP1, TAGAP, CYTIP, CYFIP2, LILRB2, MYO1F, VSIR, FUT7, LILRB3, TRBV10-3, CD300C, NFE2, STK10, TYMP, ARAP1, FCRL2, CNPY3, PLD4, CHST2, PPM1M, SIRPB1, JAML, PDCD1, OSCAR,
IRF9, GPR25, TRBV7-9, BLK, TSPAN32, TRAV14DV4, C11orf21, P2RX1, IFITM2, CSK, ARMH1, BTN3A1, ITGAM, SRGN, LRRK2, TLR8, LILRA1, GLIPR2, ANKRD13D, FPR1, TNFRSF1B, CTB-133G6.1, LY96, GNG2, PTK2B
